Organism: Mus musculus
Source: Enrichr library Azimuth 2023
Set type: marker genes of a cell type
Resource: https://azimuth.hubmapconsortium.org/

Genes (9):
C1ql3, Cdh13, Dscaml1, Efna5, Fst, Il1rapl2, Negr1, Plcxd3, Zfp804b

Gene list: Mouse Motor Cortex-cluster-Layer 6 Glutamatergic Neuron, Intratelencephalon-Projecting 1
